Organism: Mus musculus
Source: MSigDB 2026.2.Mm, GO biological process

Members (37):
- Slc1a1 (solute carrier family 1 (neuronal/epithelial high affinity glutamate transporter, system Xag), member 1)
- Calm3 (calmodulin 3)
- Nr4a1 (nuclear receptor subfamily 4, group A, member 1)
- Hprt1 (hypoxanthine phosphoribosyltransferase 1)
- Gnal (guanine nucleotide binding protein, alpha stimulating, olfactory type)
- Rgs17 (regulator of G-protein signaling 17)
- Drd5 (dopamine receptor D5)
- Nr4a2 (nuclear receptor subfamily 4, group A, member 2)
- Drd3 (dopamine receptor D3)
- Cxcl2 (C-X-C motif chemokine ligand 2)
- Calm1 (calmodulin 1)
- Ednra (endothelin receptor type A)
- Comt (catechol-O-methyltransferase)
- Dbh (dopamine beta hydroxylase)
- Hdac1 (histone deacetylase 1)
- Ppp1r9b (protein phosphatase 1, regulatory subunit 9B)
- Drd1 (dopamine receptor D1)
- Calm2 (calmodulin 2)
- Asic1 (acid-sensing ion channel 1)
- Grin2a (glutamate receptor, ionotropic, NMDA2A (epsilon 1))
- Drd2 (dopamine receptor D2)
- Oxt (oxytocin)
- Adora2a (adenosine A2a receptor)
- Pde1b (phosphodiesterase 1B, Ca2+-calmodulin dependent)
- Adra1b (adrenergic receptor, alpha 1b)
- Sod1 (superoxide dismutase 1, soluble)
- Ppp1r1b (protein phosphatase 1, regulatory inhibitor subunit 1B)
- Rgs2 (regulator of G-protein signaling 2)
- Rgs9 (regulator of G-protein signaling 9)
- Il6 (interleukin 6)
- Oxtr (oxytocin receptor)
- Grin1 (glutamate receptor, ionotropic, NMDA1 (zeta 1))
- Ranbp2 (RAN binding protein 2)
- Fosb (Fos B proto-oncogene, AP-1 transcription factor subunit)
- Slc18a2 (solute carrier family 18 (vesicular monoamine), member 2)
- Edn1 (endothelin 1)
- Drd4 (dopamine receptor D4)

Gene list: GOBP_RESPONSE_TO_AMPHETAMINE
response to amphetamine
Exact source: GO:0001975
